cellular homeostasis
Xenopus tropicalis, Gene Ontology annotations

Any process involved in the maintenance of an internal steady state at the level of the cell.

Identifier: GO:0019725
Parent terms: is a homeostatic process
Child terms with annotated genes: cell volume homeostasis (8); ubiquitin recycling (6); cell redox homeostasis (14); muscle cell cellular homeostasis (1); intracellular chemical homeostasis (212); neuron cellular homeostasis (6)
Aspect: biological process
Evidence codes: IEA electronic annotation; ISS sequence or structural similarity

Genes annotated directly (2):
- trim32 (tripartite motif containing 32): acts upstream of or within, IEA
- rhot2 (ras homolog family member T2): acts upstream of or within, ISS

Further genes annotated to more specific terms (238):
abcb6, abcb7, aco1, anxa6, aqp11, aqp12a, aqp4, asph, atp12al, atp13a1, atp13a2, atp13a3, atp13a4, atp13a5, atp13a5l, atp13a5l.2, atp13al, atp1a1, atp1a2, atp1a3, atp1b1, atp1b2, atp1b3, atp2a1, atp2a2,
atp2a3, atp2b1, atp2b2, atp2b3, atp2c1, atp2c2, atp4a, atp4b, atp6ap1, atp6ap1.2, atp6ap1l, atp6v0a1, atp6v0a2, atp6v0a4, atp6v0d1, atp6v0d2, atp6v1b1, atp6v1b2, atp6v1d, atp6v1g1, atp6v1g2, atp6v1g3, atp6v1h, atp7a, atp7b,
bola2B, calcb, casr, cav1, cav2, cav3, cav3.2, ccdc47, cd40, cherp, cisd1, clcc1, cln3, clns1a, cyb561, cybrd1, cyp7a1, dhrs7c, dmxl1, dmxl2, edn1, edn2, edn3, epas1, fbxl5,
fbxw7, foxo1, frrs1, fth1, fthi, fxn, gcg, gck, gckr, glrx3, gpr39, gpr89b, gsr, hamp, hamp2, herpud1, hif1a, hk1, hk3, hkdc1, hkdc1l, igf1r, inhbc, ireb2, iscu,
kcnh1, kcnk16, krit1, ldah, letm1, LOC100127794, LOC100487834, LOC100487899, LOC100487926, LOC100488346, LOC100492955, LOC100493823, LOC100494846, LOC100496047, LOC101730384, LOC101730999, LOC101732366, LOC101734255, LOC105947157, LOC116406486, lrrc8e, mcu, mcub, mcur1, MGC75752,
MGC76132, MGC79725, micu1, micu2, micu3, mtm1, ncoa4, ormdl1, ormdl2, pck1, pck2, pdzd8, plaa, prdx1, prdx2, prdx3, prdx4, prdx5, prdx6, pth1r, ptprn, ptprn2, rgn, ryr1, ryr3,
scara5, sco1, selenok, selenot, sephs1, slc11a1, slc11a2, slc24a1, slc24a2, slc24a4, slc24a5, slc30a1, slc30a10, slc30a5, slc30a7, slc30a9, slc34a2, slc34a3, slc35g1, slc39a10, slc39a12, slc39a13, slc39a14, slc39a4, slc39a5,
slc39a6, slc39a7, slc39a8, slc39a9, slc4a1, slc4a10, slc4a2, slc4a3, slc4a4, slc4a5, slc4a7, slc4a8, slc4a9, slc7a11, slc8a1, slc8a2, slc8a3, slc9a1, slc9a2, slc9a2l, slc9a3, slc9a4, slc9a5, slc9a6, slc9a7,
slc9a8, slc9a9, smdt1, stc1, stc2, stim1, stim2, sv2b, tcirg1, tfr2, tfrc, tgm2, thada, tmco1, tmem165, tmem178a, tmem203, tmem64, tmem87b, tnfrsf11a, trpc1, trpc2, trpc3, trpc4, trpc5,
trpc6, txn2, txnrd1, txnrd2, txnrd3, ube2s, usf1, wnk3, XB5932841, XB5937757, XB5993457, xpr1, zng1b
